# ISL2 (ISL LIM homeobox 2)

Organism: Homo sapiens
Source: ChEA3 tissue library, other lower GI
Content: genes co-expressed with the factor in samples of this tissue

Co-expressed genes (300):
FOXL1, CDX1, TRIL, CDK5R2, RP11-1036E20.7, NCK2, PVALEF, SH3BP1, ZNF710, LMX1A, AGAP1, GHRL, TRABD2B, RFLNA, ZFTA, OVOL1, TSPEAR, NKX2-2, FOXC2, TBC1D14, PPP1R9B, NUTM2A, NEURL1B, MAZ, FER1L6,
INPP5A, SCN4A, MYCN, CALML3, BRINP3, CAPN5, BAHD1, FAM157A, DGAT2, TMEM98, ADRB3, PTMAP2, FOXN3, AC240274.1, CDH1, FIGNL2, KCNN3, CCDC85C, TLN2, GREP1, CERS2, PDPK1, H1-10, CAPN3, XKR7,
MLEC, FTH1P16, WFIKKN2, C1QTNF3-AMACR, NKD1, GNG2, TCP10L3, SPNS3, REP15, ZBTB45P2, NBPF1, RP1-302G2.5, RETNLB, PINK1, MAPKBP1, RNF185, RP11-1223D19.5, ITGA9, CADM3, CHRM1, DTX4, ZNF608, PCBP2, FBP2, CDH9,
FUT4, NEURL4, NPM1P43, AC213203.1, PRDM11, BAHCC1, MYH2, AL365273.1, CACNA1S, FBXL19, OS9, FOXD3, KHDRBS2, CHRNB2, RAP1GAP2, PFN1P10, PDXDC1, CERS6, CPSF1P1, SYNM, VPS11, SMURF1, HMGN2P40, CAPN9, TSPAN33,
MALL, CDR1, KCNIP2, SULT1A1, KCNN2, TMEM238L, NPNT, TRPM5, ZNF536, SLC38A3, ACR, DNMBP, LYZ, C14orf180, IRF2BP2, STRIP1, CPT2, SPDYE12, SEMA4G, NBPF7P, MGAT2, RP11-179A10.3, RP11-478C6.2, ABCB1, RPS21P1,
RP5-875O13.7, PRSS2, RAB44, TTC4P1, PRAC2, ZBTB45P1, SEC16B, FDPSP1, PDZK1, CLEC2A, NBPF22P, RP11-17M15.2, SKOR1, NFATC3, CAVIN2, MT1CP, HNRNPA1P33, RP11-193F5.4, RP11-274B21.12, MYADML2, ENPP7P14, TSGA10IP, ADAMTSL1, HNRNPA1P34, NBPF6,
BPHL, ENPP7P2, RP11-58C22.1, FADS2B, API5P2, RP11-741G21.1, FHL1, HNRNPA1P7, CYP4F23P, MYH1, AL450992.6, RP11-12A20.13, SULT1A3, PHB1P8, ACTN3, ACSM5P1, ZBTB32, RP11-474N8.9, ENPP7P4, RP11-903H12.5, CTC-295J13.3, NBPF4, FAM25A, SPTLC1P1, AP005242.1,
HMGN2P28, HMGN2P47, NLRP3P1, AP003419.11, LMO7, EFR3B, NUP210P3, GJB5, CTXN2, CRHBP, MRPL35P2, RP11-472I20.5, RP11-141C7.5, RBMY2EP, AC010642.2, FAM27B, PPP1R2P6, AC093724.2, H3C1, RP11-91K8.4, BEND3P3, LGALS9B, RP11-123K3.4, RP11-157L3.6, R3HDML,
RP11-23J9.3, PFN1P3, FMO2, SULT1A4, OR8T1P, RP11-586K12.13, PIK3R6, VENTXP6, NIPA2P1, PTP4A1P6, PTMAP4, MED28P7, CTXND1, RP11-141C7.2, HSD3B1, KRTAP5-2, DFFBP1, AC243587.1, HMGN2P5, CTC-312O10.2, RP13-726E6.2, SIGLEC6, GPR79P, SIGLEC17P, ENPP7P7,
RP11-69H7.2, KRT89P, RPS9P1, UBE2L4, RP11-536C10.20, IL36RN, GOLGA7B, AC090958.5, TMEM247, CA7, CLVS2, BMS1P7, AF011889.5, ABHD16A, MOXD2P, CPLX3, RP11-572F4.1, RP11-481L19.3, UBE2L2, OR2A42, RP11-84A14.6, TRGV1, C3orf85, OR2AT1P, ANTXRLP1,
RP11-505K9.4, RP11-403I13.9, CTC-250P20.2, AC025263.3, AC027682.1, PFN1P9, RP11-481L19.2, CEACAM20, RP3-465N24.5, DNMT3L, KDM4A, TRGV3, RFPL1, TRBV27, AP002884.2, AC130709.1, H2BP2, RP11-15B24.3, DEFB109B, ANTXRL, HMGN2P36, DRC11L, RP11-690I21.3, ENPP7P3, MRPS6P2,
AC096579.13, ALPP, HSFY2, PKD1L3, CH17-478G19.2, RP11-192I24.1, SLC25A24P1, RBMY2TP, RP11-64D22.5, FLVCR2, RP11-885B4.2, RP11-440I14.4, RP1-152L7.5, KDM8, LRRC77P, IFNWP19, OR5BK1P, RP11-1223D19.2, RP11-50E11.2, XXBAC-BPG181B23.6, PFN1P4, CYP4A26P, PDZK1P1, RP11-343C2.9, VIPR1
